Compound: PD226851
Species: Homo sapiens
Database: Probes & Drugs

Targets (5):
- APOBEC3G (apolipoprotein B mRNA editing enzyme catalytic subunit 3G): biochemical pActivity 5.53
- FFP: biochemical pActivity 5.15
- FBXO3 (F-box protein 3): biochemical pActivity 4.7
- ALDH1A1 (aldehyde dehydrogenase 1 family member A1): biochemical pActivity 4.65
- RORC (RAR related orphan receptor C): biochemical pActivity 4.9
